DisGeNET Gene-Disease Associations
Organism: Homo sapiens
Source: Harmonizome
Gene-disease associations sourced from curated repositories, GWAS catalogues, animal models and the scientific literature

CSAD, TGFBI (Granulomatous Iritis)
COL4A1 (Brain Small Vessel Disease)
VEGFD (Fetal Heart Failure)
CRP (Acute Uveitis)
IL21R, PKM (Chronic Cholangitis)
SCN5A (Cardiac Conduction Defect, Nonprogressive)
EIF4A3, KCNMA1 (Abnormality Of The Aryepiglottic Fold; An abnormality of the aryepiglottic fold. (Human Phenotype Ontology, HP_0008744))
FGF10, FGFR2, GATA6, MMP21 (Uhl Anomaly)
IL33 (Locally Advanced Pancreatic Ductal Adenocarcinoma)
BCL2, DSG2, MAL, PTCH1, TLR7 (Superficial Basal Cell Carcinoma)
CAD, EDN1, LMNA, NPPA, NPPB, TNNI3 (Left Ventricular Aneurysm)
MTM1 (Perinatal Respiratory Failure)
SMAD4 (Enlarged Vertebral Pedicles; Increased size of the vertebral pedicle. (Human Phenotype Ontology, HP_0004621))
NKX2-1 (Pulmonary Sensitisation)
CFTR, CTRC, PRSS1, SMAD7, SPINK1 (Biliary Hyperplasia; Hyperplasia of the biliary tree, as manifested by increased size of bile ducts, dilated lumen, and histologically by an increased number of epithelial cells or hyperplasia. (Human Phenotype Ontology, HP_0006560))
ANGPTL4, BBS10, MAP4K4, RASA1, SST, TIPARP (Chylous Ascites; Extravasation of chyle into the peritoneal cavity. (Human Phenotype Ontology, HP_0012281))
EZR, MSN (Feline Osteosarcoma)
CD38, FLT3, NRAS, THY1 (Mds Transformation)
LIG1, LIG4, PCNA (Dna Ligase I Deficiency)
B3GAT1, BCL6, CCL17 (Hodgkin Lymphoma, Nodular Lymphocyte Predominance)
GH1 (T>3< Thyrotoxicosis)
KRT14, KRT5 (Basal Epidermolysis Bullosa Simplex)
CALCR, CALR, SLC6A8 (Metastatic Carcinoma In The Lung)
MTOR (Waldenstrom'S Macroglobulinaemia Refractory)
DRD4, SLC6A3 (Childhood Tic Disorders)
MYH7 (Familial Ebstein'S Anomaly)
KISS1R, SOCS3 (Impaired Glucose Tolerance In Pregnancy)
MTTP (Abdominal Obesity-Metabolic Syndrome 1)
CRP (Functional Neurological Symptom Disorder)
NT5E, PTCH1 (Jaw Cysts)
